Organism: Homo sapiens
Source: Enrichr library lncHUB lncRNA Co-Expression
Set type: genes whose expression correlates most with the named gene across public RNA-seq samples
Resource: https://amp.pharm.mssm.edu/lnchub/

Genes (100):
- A1CF (APOBEC1 complementation factor)
- A2M (alpha-2-macroglobulin)
- ABCA6 (ATP binding cassette subfamily A member 6)
- ABCB4 (ATP binding cassette subfamily B member 4)
- ABCG5 (ATP binding cassette subfamily G member 5)
- ABCG8 (ATP binding cassette subfamily G member 8)
- ACOT12 (acyl-CoA thioesterase 12)
- ADGRL4 (adhesion G protein-coupled receptor L4)
- ADH1A (alcohol dehydrogenase 1A (class I), alpha polypeptide)
- ADH4 (alcohol dehydrogenase 4 (class II), pi polypeptide)
- AFM (afamin)
- AGMO (alkylglycerol monooxygenase)
- ALB (albumin)
- AMDHD1 (amidohydrolase domain containing 1)
- ANGPTL6 (angiopoietin like 6)
- APCS (amyloid P component, serum)
- ARG1 (arginase 1)
- ARHGEF15 (Rho guanine nucleotide exchange factor 15)
- BCL6B (BCL6B transcription repressor)
- BTG1 (BTG anti-proliferation factor 1)
- C5 (complement C5)
- C6 (complement C6)
- C8A (complement C8 alpha chain)
- C8B (complement C8 beta chain)
- C9 (complement C9)
- CA5A (carbonic anhydrase 5A)
- CCL15-CCL14 (CCL15-CCL14 readthrough (NMD candidate))
- CDH5 (cadherin 5)
- CIDEB (cell death inducing DFFA like effector b)
- CLEC14A (C-type lectin domain containing 14A)
- CPB2 (carboxypeptidase B2)
- CPN1 (carboxypeptidase N subunit 1)
- CPN2 (carboxypeptidase N subunit 2)
- CREB3L3 (cAMP responsive element binding protein 3 like 3)
- CTH (cystathionine gamma-lyase)
- CYP27A1 (cytochrome P450 family 27 subfamily A member 1)
- CYP2C8 (cytochrome P450 family 2 subfamily C member 8)
- CYP2C9 (cytochrome P450 family 2 subfamily C member 9)
- CYP4V2 (cytochrome P450 family 4 subfamily V member 2)
- CYYR1 (cysteine and tyrosine rich 1)
- DEPDC7 (DEP domain containing 7)
- DHODH (dihydroorotate dehydrogenase (quinone))
- DIPK2B (divergent protein kinase domain 2B)
- DLL4 (delta like canonical Notch ligand 4)
- ECSCR (endothelial cell surface expressed chemotaxis and apoptosis regulator)
- ENPP2 (ectonucleotide pyrophosphatase/phosphodiesterase 2)
- F11 (coagulation factor XI)
- F9 (coagulation factor IX)
- FGA (fibrinogen alpha chain)
- FGB (fibrinogen beta chain)
- FGL1 (fibrinogen like 1)
- GBP7 (guanylate binding protein 7)
- GC (GC vitamin D binding protein)
- GIMAP1 (GTPase, IMAP family member 1)
- GIMAP1-GIMAP5 (GIMAP1-GIMAP5 readthrough)
- GIMAP4 (GTPase, IMAP family member 4)
- GIMAP5 (GTPase, IMAP family member 5)
- GIMAP6 (GTPase, IMAP family member 6)
- GIMAP7 (GTPase, IMAP family member 7)
- GIMAP8 (GTPase, IMAP family member 8)
- GYS2 (glycogen synthase 2)
- HAO1 (hydroxyacid oxidase 1)
- HP (haptoglobin)
- HPR (haptoglobin-related protein)
- HPX (hemopexin)
- IGFBP1 (insulin like growth factor binding protein 1)
- ITIH4 (inter-alpha-trypsin inhibitor heavy chain 4)
- KLKB1 (kallikrein B1)
- LDB2 (LIM domain binding 2)
- LOXL4 (lysyl oxidase like 4)
- LPA (lipoprotein(a))
- MAT1A (methionine adenosyltransferase 1A)
- MCAM (melanoma cell adhesion molecule)
- MIA (MIA SH3 domain containing)
- MIA-RAB4B (MIA-RAB4B readthrough (NMD candidate))
- MYCT1 (MYC target 1)
- NOTCH4 (notch receptor 4)
- NR1H4 (nuclear receptor subfamily 1 group H member 4)
- PCDH12 (protocadherin 12)
- PECAM1 (platelet and endothelial cell adhesion molecule 1)
- PLG (plasminogen)
- PLGLB1 (plasminogen like B1)
- PLGLB2 (plasminogen like B2)
- PROZ (protein Z, vitamin K dependent plasma glycoprotein)
- PXDC1 (PX domain containing 1)
- PZP (PZP alpha-2-macroglobulin like)
- RHOJ (ras homolog family member J)
- RIDA (reactive intermediate imine deaminase A)
- ROBO4 (roundabout guidance receptor 4)
- ROPN1 (rhophilin associated tail protein 1)
- ROPN1B (rhophilin associated tail protein 1B)
- SAA4 (serum amyloid A4, constitutive)
- SDS (serine dehydratase)
- SERPINA10 (serpin family A member 10)
- SLC38A4 (solute carrier family 38 member 4)
- SLC43A3 (solute carrier family 43 member 3)
- SLCO1B1 (solute carrier organic anion transporter family member 1B1)
- TFR2 (transferrin receptor 2)
- TIE1 (tyrosine kinase with immunoglobulin like and EGF like domains 1)
- UGP2 (UDP-glucose pyrophosphorylase 2)

Set: LINC00987
